Monocyte Activation (GO:0042117)
Homo sapiens, Enrichr library GO Biological Process 2026

Set type: genes annotated to a Gene Ontology biological process
Resource: http://www.geneontology.org/

Genes (9):
- ADAM10 (ADAM metallopeptidase domain 10)
- ADAM9 (ADAM metallopeptidase domain 9)
- AZU1 (azurocidin 1)
- CSF1 (colony stimulating factor 1)
- DYSF (dysferlin)
- FOXP1 (forkhead box P1)
- HYAL2 (hyaluronidase 2)
- MT1G (metallothionein 1G)
- SPACA3 (sperm acrosome associated 3)
